Organism: Homo sapiens
Source: miEAA, MNDR precursor

microRNAs (547):
hsa-mir-765, hsa-mir-744, hsa-mir-503, hsa-mir-196a-1, hsa-mir-126, hsa-mir-103a-1, hsa-mir-572, hsa-mir-191, hsa-mir-506, hsa-mir-1302-8, hsa-mir-941-1, hsa-mir-18b, hsa-mir-520g, hsa-mir-505, hsa-mir-1224, hsa-mir-628, hsa-mir-657, hsa-mir-32, hsa-mir-1305, hsa-mir-221, hsa-mir-361, hsa-mir-636, hsa-mir-515-1, hsa-mir-640, hsa-mir-20b,
hsa-mir-4257, hsa-mir-3179-1, hsa-mir-26a-1, hsa-mir-1-1, hsa-mir-320b-2, hsa-mir-27a, hsa-mir-615, hsa-mir-708, hsa-mir-630, hsa-mir-431, hsa-mir-1181, hsa-mir-1323, hsa-mir-198, hsa-mir-124-3, hsa-mir-638, hsa-mir-605, hsa-mir-718, hsa-mir-378b, hsa-mir-154, hsa-mir-340, hsa-mir-650, hsa-mir-1245a, hsa-mir-624, hsa-mir-3196, hsa-mir-320a,
hsa-mir-449b, hsa-mir-1302-3, hsa-mir-1249, hsa-mir-183, hsa-mir-10a, hsa-mir-515-2, hsa-mir-520h, hsa-mir-519a-2, hsa-mir-29b-1, hsa-mir-143, hsa-mir-107, hsa-mir-4306, hsa-mir-564, hsa-mir-197, hsa-mir-331, hsa-mir-513a-2, hsa-mir-329-2, hsa-mir-187, hsa-mir-9-3, hsa-mir-660, hsa-mir-199b, hsa-mir-378d-1, hsa-mir-374b, hsa-mir-509-1, hsa-mir-9-1,
hsa-mir-302a, hsa-mir-29b-2, hsa-mir-34b, hsa-mir-139, hsa-mir-600, hsa-mir-196a-2, hsa-mir-485, hsa-mir-1915, hsa-mir-208a, hsa-mir-610, hsa-mir-584, hsa-mir-133a-1, hsa-mir-335, hsa-mir-142, hsa-mir-134, hsa-mir-194-2, hsa-mir-616, hsa-mir-370, hsa-mir-941-4, hsa-mir-199a-2, hsa-mir-125b-1, hsa-mir-302c, hsa-mir-153-2, hsa-mir-3151, hsa-mir-500a,
hsa-let-7a-2, hsa-mir-1228, hsa-mir-512-1, hsa-mir-202, hsa-mir-129-1, hsa-mir-323b, hsa-mir-711, hsa-mir-124-1, hsa-mir-654, hsa-mir-188, hsa-mir-493, hsa-mir-181b-1, hsa-mir-17, hsa-mir-7-3, hsa-mir-325, hsa-mir-1293, hsa-mir-16-2, hsa-mir-378f, hsa-mir-518c, hsa-mir-215, hsa-mir-1302-5, hsa-mir-1287, hsa-mir-526a-2, hsa-mir-502, hsa-mir-184,
hsa-mir-222, hsa-mir-583, hsa-mir-29a, hsa-mir-411, hsa-mir-508, hsa-mir-561, hsa-mir-619, hsa-mir-30e, hsa-mir-1183, hsa-mir-339, hsa-mir-378c, hsa-mir-342, hsa-let-7e, hsa-mir-545, hsa-mir-34a, hsa-mir-1275, hsa-mir-1233-2, hsa-mir-199a-1, hsa-mir-92b, hsa-mir-429, hsa-mir-138-2, hsa-mir-133a-2, hsa-mir-575, hsa-mir-612, hsa-let-7g,
hsa-mir-378i, hsa-mir-501, hsa-mir-509-2, hsa-mir-193b, hsa-mir-181a-1, hsa-mir-1290, hsa-mir-504, hsa-mir-520f, hsa-mir-2355, hsa-mir-1179, hsa-let-7f-1, hsa-mir-103b-1, hsa-mir-1302-4, hsa-mir-26a-2, hsa-mir-101-1, hsa-mir-625, hsa-mir-532, hsa-mir-212, hsa-mir-567, hsa-mir-520d, hsa-mir-1299, hsa-mir-424, hsa-mir-647, hsa-mir-101-2, hsa-mir-22,
hsa-mir-758, hsa-mir-526a-1, hsa-mir-629, hsa-mir-449a, hsa-mir-542, hsa-mir-9-2, hsa-mir-421, hsa-mir-548a-1, hsa-mir-550a-1, hsa-mir-105-2, hsa-mir-216a, hsa-mir-129-2, hsa-mir-520a, hsa-mir-548c, hsa-mir-181b-2, hsa-mir-425, hsa-mir-137, hsa-mir-30a, hsa-mir-599, hsa-mir-1286, hsa-mir-302f, hsa-mir-637, hsa-mir-766, hsa-mir-33b, hsa-mir-635,
hsa-mir-24-2, hsa-mir-106a, hsa-mir-1231, hsa-mir-499b, hsa-mir-663a, hsa-mir-382, hsa-mir-518e, hsa-mir-548d-1, hsa-mir-1258, hsa-mir-492, hsa-mir-1297, hsa-mir-511, hsa-mir-148b, hsa-mir-182, hsa-mir-544b, hsa-mir-337, hsa-mir-33a, hsa-mir-217, hsa-let-7f-2, hsa-mir-196b, hsa-let-7b, hsa-mir-569, hsa-mir-655, hsa-let-7a-3, hsa-mir-106b,
hsa-mir-885, hsa-mir-326, hsa-mir-125a, hsa-mir-760, hsa-mir-539, hsa-mir-662, hsa-mir-10b, hsa-mir-1469, hsa-mir-132, hsa-mir-384, hsa-mir-484, hsa-mir-26b, hsa-mir-329-1, hsa-mir-449c, hsa-mir-1-2, hsa-mir-1236, hsa-mir-590, hsa-let-7c, hsa-mir-141, hsa-mir-301a, hsa-mir-28, hsa-mir-1234, hsa-mir-362, hsa-mir-98, hsa-mir-103b-2,
hsa-mir-381, hsa-mir-648, hsa-mir-513a-1, hsa-mir-320d-1, hsa-mir-210, hsa-mir-3148, hsa-mir-1207, hsa-mir-658, hsa-mir-499a, hsa-mir-152, hsa-mir-185, hsa-mir-661, hsa-mir-105-1, hsa-mir-642a, hsa-mir-372, hsa-mir-517a, hsa-mir-521-2, hsa-mir-544a, hsa-mir-527, hsa-mir-369, hsa-mir-516b-2, hsa-mir-519e, hsa-mir-601, hsa-mir-320d-2, hsa-mir-548a-2,
hsa-mir-548d-2, hsa-mir-124-2, hsa-mir-598, hsa-mir-933, hsa-mir-489, hsa-mir-525, hsa-mir-181a-2, hsa-mir-320c-2, hsa-mir-1229, hsa-mir-520e, hsa-mir-487a, hsa-mir-330, hsa-mir-1302-1, hsa-mir-153-1, hsa-mir-1271, hsa-mir-27b, hsa-mir-135a-2, hsa-mir-557, hsa-mir-455, hsa-mir-497, hsa-mir-574, hsa-mir-1301, hsa-mir-1296, hsa-mir-31, hsa-mir-3163,
hsa-mir-663b, hsa-mir-593, hsa-mir-30c-2, hsa-mir-646, hsa-mir-3186, hsa-mir-582, hsa-mir-522, hsa-mir-302b, hsa-mir-214, hsa-mir-633, hsa-mir-521-1, hsa-mir-454, hsa-mir-127, hsa-mir-450a-2, hsa-mir-452, hsa-mir-135b, hsa-mir-935, hsa-mir-671, hsa-mir-301b, hsa-mir-135a-1, hsa-mir-128-1, hsa-mir-19b-2, hsa-mir-512-2, hsa-mir-208b, hsa-mir-592,
hsa-mir-524, hsa-mir-20a, hsa-mir-769, hsa-mir-148a, hsa-mir-2861, hsa-mir-147a, hsa-let-7d, hsa-mir-1180, hsa-mir-320c-1, hsa-mir-328, hsa-mir-34c, hsa-mir-1322, hsa-mir-365a, hsa-mir-517c, hsa-mir-668, hsa-mir-302d, hsa-mir-1302-6, hsa-mir-320e, hsa-mir-1202, hsa-mir-942, hsa-mir-193a, hsa-mir-1233-1, hsa-mir-548a-3, hsa-mir-376a-2, hsa-mir-1227,
hsa-mir-18a, hsa-mir-125b-2, hsa-mir-518a-1, hsa-mir-632, hsa-mir-373, hsa-mir-550a-2, hsa-mir-448, hsa-mir-3940, hsa-mir-514a-3, hsa-mir-591, hsa-mir-571, hsa-mir-514a-2, hsa-mir-23b, hsa-mir-767, hsa-mir-519b, hsa-mir-190b, hsa-mir-379, hsa-mir-7-2, hsa-mir-409, hsa-mir-516b-1, hsa-mir-944, hsa-mir-136, hsa-mir-99b, hsa-mir-1260a, hsa-mir-641,
hsa-mir-338, hsa-mir-589, hsa-mir-548b, hsa-mir-487b, hsa-mir-363, hsa-mir-122, hsa-mir-200a, hsa-mir-550a-3, hsa-let-7a-1, hsa-mir-491, hsa-mir-133b, hsa-mir-1246, hsa-mir-21, hsa-mir-205, hsa-mir-622, hsa-mir-99a, hsa-mir-15a, hsa-mir-376c, hsa-mir-383, hsa-mir-138-1, hsa-mir-223, hsa-mir-218-1, hsa-mir-627, hsa-mir-376a-1, hsa-mir-374a,
hsa-mir-938, hsa-mir-652, hsa-mir-16-1, hsa-mir-3130-1, hsa-mir-29c, hsa-mir-30b, hsa-mir-516a-2, hsa-mir-375, hsa-mir-490, hsa-mir-675, hsa-mir-371a, hsa-mir-96, hsa-mir-510, hsa-mir-376b, hsa-mir-23a, hsa-mir-602, hsa-mir-433, hsa-mir-518f, hsa-mir-621, hsa-mir-150, hsa-mir-155, hsa-mir-1245b, hsa-mir-500b, hsa-mir-514a-1, hsa-mir-874,
hsa-mir-488, hsa-mir-483, hsa-mir-1285-1, hsa-mir-526b, hsa-mir-432, hsa-mir-147b, hsa-mir-596, hsa-mir-516a-1, hsa-mir-1909, hsa-mir-204, hsa-mir-570, hsa-mir-206, hsa-mir-145, hsa-mir-93, hsa-mir-422a, hsa-mir-1303, hsa-mir-642b, hsa-mir-378d-2, hsa-mir-151a, hsa-mir-450a-1, hsa-mir-617, hsa-mir-296, hsa-mir-922, hsa-mir-151b, hsa-mir-450b,
hsa-mir-378e, hsa-mir-451a, hsa-mir-495, hsa-mir-3179-2, hsa-mir-224, hsa-mir-608, hsa-mir-1256, hsa-mir-873, hsa-mir-346, hsa-mir-577, hsa-mir-320b-1, hsa-mir-550b-2, hsa-mir-423, hsa-mir-24-1, hsa-mir-513b, hsa-mir-299, hsa-mir-130b, hsa-mir-378g, hsa-mir-95, hsa-mir-378a, hsa-mir-146b, hsa-mir-146a, hsa-mir-1302-2, hsa-mir-1302-7, hsa-mir-181d,
hsa-mir-7-1, hsa-mir-195, hsa-mir-367, hsa-mir-92a-2, hsa-mir-25, hsa-mir-3179-3, hsa-mir-410, hsa-mir-523, hsa-mir-190a, hsa-mir-218-2, hsa-mir-550b-1, hsa-mir-941-3, hsa-mir-323a, hsa-mir-518b, hsa-mir-103a-2, hsa-mir-30c-1, hsa-mir-1285-2, hsa-mir-614, hsa-mir-611, hsa-mir-1247, hsa-mir-128-2, hsa-mir-144, hsa-mir-377, hsa-mir-130a, hsa-mir-100,
hsa-mir-2110, hsa-mir-192, hsa-mir-181c, hsa-mir-513c, hsa-mir-365b, hsa-mir-140, hsa-mir-451b, hsa-let-7i, hsa-mir-1273c, hsa-mir-1266, hsa-mir-494, hsa-mir-200c, hsa-mir-498, hsa-mir-194-1, hsa-mir-1471, hsa-mir-324, hsa-mir-216b, hsa-mir-92a-1, hsa-mir-186, hsa-mir-552, hsa-mir-519a-1, hsa-mir-345, hsa-mir-297, hsa-mir-302e, hsa-mir-298,
hsa-mir-520b, hsa-mir-30d, hsa-mir-200b, hsa-mir-519c, hsa-mir-211, hsa-mir-149, hsa-mir-551a, hsa-mir-1827, hsa-mir-519d, hsa-mir-19a, hsa-mir-518a-2, hsa-mir-300, hsa-mir-509-3, hsa-mir-19b-1, hsa-mir-15b, hsa-mir-520c, hsa-mir-378h, hsa-mir-603, hsa-mir-507, hsa-mir-659, hsa-mir-3130-2, hsa-mir-595

microRNA set: Endomyocardial fibrosis
